PMC7554653-mmc6.xlsx-ST5A-a Top 10 Genes From Gene Burden Analysis For Damaging LoF And D-mis Variants With MAF 1 10-4 MAF
Homo sapiens, Enrichr library Rummagene transcription factors

Study: PMC7554653
Set type: gene sets mined from supplementary tables of open-access papers
Resource: https://rummagene.com/

Genes (10):
CAPN12 PCCB CYP4F11 CYP4F12 CACNA1H NDUFB2 H6PD SLPI ARHGEF38 CYP4F2
